Prostatic Hyperplasia
Homo sapiens, DisGeNET, all sources

UMLS: C2937421
Class: Disease or Syndrome

Score 0.3 or more (4):
KLK3, SRD5A2, FGF7, PRL

Score below 0.1, mostly text-mined (108):
- AR (androgen receptor)
- IGF1 (insulin like growth factor 1)
- PCNA (proliferating cell nuclear antigen)
- TGFB1 (transforming growth factor beta 1)
- ADRA1A (adrenoceptor alpha 1A)
- CYP17A1 (cytochrome P450 family 17 subfamily A member 1)
- EDN1 (endothelin 1)
- EEF1A1 (eukaryotic translation elongation factor 1 alpha 1)
- ERBB2 (erb-b2 receptor tyrosine kinase 2)
- GRP (gastrin releasing peptide)
- PIK3CA (phosphatidylinositol-4,5-bisphosphate 3-kinase catalytic subunit alpha)
- PIK3CB (phosphatidylinositol-4,5-bisphosphate 3-kinase catalytic subunit beta)
- PIK3CD (phosphatidylinositol-4,5-bisphosphate 3-kinase catalytic subunit delta)
- PIK3CG (phosphatidylinositol-4,5-bisphosphate 3-kinase catalytic subunit gamma)
- TMPRSS2 (transmembrane serine protease 2)
- TP53 (tumor protein p53)
- VEGFA (vascular endothelial growth factor A)
- A2M (alpha-2-macroglobulin)
- AGER (advanced glycosylation end-product specific receptor)
- AKT1 (AKT serine/threonine kinase 1)
- ALOX15B (arachidonate 15-lipoxygenase type B)
- ATF3 (activating transcription factor 3)
- BAX (BCL2 associated X, apoptosis regulator)
- BCL2 (BCL2 apoptosis regulator)
- BRCA1 (BRCA1 DNA repair associated)
- CA9 (carbonic anhydrase 9)
- CDKN1B (cyclin dependent kinase inhibitor 1B)
- CHIT1 (chitinase 1)
- CLDN4 (claudin 4)
- MAPK14 (mitogen-activated protein kinase 14)
- VCAN (versican)
- CTAG1B (cancer/testis antigen 1B)
- CYP1A1 (cytochrome P450 family 1 subfamily A member 1)
- CYP19A1 (cytochrome P450 family 19 subfamily A member 1)
- NQO1 (NAD(P)H quinone dehydrogenase 1)
- DPP4 (dipeptidyl peptidase 4)
- DPYD (dihydropyrimidine dehydrogenase)
- EGF (epidermal growth factor)
- EGFR (epidermal growth factor receptor)
- EGR1 (early growth response 1)
- ESR1 (estrogen receptor 1)
- ESR2 (estrogen receptor 2)
- F2R (coagulation factor II thrombin receptor)
- FABP5 (fatty acid binding protein 5)
- PTK2B (protein tyrosine kinase 2 beta)
- FGF2 (fibroblast growth factor 2)
- FGF8 (fibroblast growth factor 8)
- FGFR2 (fibroblast growth factor receptor 2)
- FGFR4 (fibroblast growth factor receptor 4)
- FLI1 (Fli-1 proto-oncogene, ETS transcription factor)
- MTOR (mechanistic target of rapamycin kinase)
- GTF2H2 (general transcription factor IIH subunit 2)
- HIF1A (hypoxia inducible factor 1 subunit alpha)
- HLA-G (major histocompatibility complex, class I, G)
- HMGB1 (high mobility group box 1)
- IGF2 (insulin like growth factor 2)
- IGFBP3 (insulin like growth factor binding protein 3)
- CXCL8 (C-X-C motif chemokine ligand 8)
- KDR (kinase insert domain receptor)
- LEPR (leptin receptor)
- LGALS8 (galectin 8)
- LOX (lysyl oxidase)
- MAGEA1 (MAGE family member A1)
- MAGEA3 (MAGE family member A3)
- MAGEA4 (MAGE family member A4)
- MMP2 (matrix metallopeptidase 2)
- MMP9 (matrix metallopeptidase 9)
- MT1A (metallothionein 1A)
- MT2A (metallothionein 2A)
- MT3 (metallothionein 3)
- MXI1 (MAX interactor 1, dimerization protein)
- NFIB (nuclear factor I B)
- PLAG1 (PLAG1 zinc finger)
- PON1 (paraoxonase 1)
- PROS1 (protein S)
- RARB (retinoic acid receptor beta)
- RARG (retinoic acid receptor gamma)
- CCL2 (C-C motif chemokine ligand 2)
- SIM2 (SIM bHLH transcription factor 2)
- SRD5A1 (steroid 5 alpha-reductase 1)
- TLR4 (toll like receptor 4)
- TP73 (tumor protein p73)
- TYMS (thymidylate synthetase)
- UMPS (uridine monophosphate synthetase)
- USF2 (upstream transcription factor 2, c-fos interacting)
- VDR (vitamin D receptor)
- PIK3R3 (phosphoinositide-3-kinase regulatory subunit 3)
- PDE5A (phosphodiesterase 5A)
- FGF17 (fibroblast growth factor 17)
- NPEPPS (aminopeptidase puromycin sensitive)
- AKAP12 (A-kinase anchoring protein 12)
- IFI44 (interferon induced protein 44)
- CXCR6 (C-X-C motif chemokine receptor 6)
- KLK11 (kallikrein related peptidase 11)
- CDC37 (cell division cycle 37, HSP90 cochaperone)
- AMACR (alpha-methylacyl-CoA racemase)
- PSAT1 (phosphoserine aminotransferase 1)
- IL21R (interleukin 21 receptor)
- FOXP3 (forkhead box P3)
- CYTL1 (cytokine like 1)
- TRPM7 (transient receptor potential cation channel subfamily M member 7)
- ANO1 (anoctamin 1)
- CXCL16 (C-X-C motif chemokine ligand 16)
- WDR77 (WD repeat domain 77)
- ARHGAP24 (Rho GTPase activating protein 24)
- MTDH (metadherin)
- VWCE (von Willebrand factor C and EGF domains)
- H3P33 (H3 histone pseudogene 33)
